# Aortic root dilation

Organism: Homo sapiens
Source: DisGeNET, all sources
Class: Disease or Syndrome

Score below 0.1, mostly text-mined (9):
FBN1, AGT, AGTR1, MMP3, MMP9, NOS3, NOTCH1, SLC3A1, HBHR

UMLS: C1866956
